ADGB (Homo sapiens): relations recorded in curated interaction databases

ADGB interacts with BMI1 (IntAct) [PMID 34316702]; H1-1 (IntAct/BioGRID) [PMID 30021884]; H1-5 (IntAct/BioGRID) [PMID 30021884]; H2AC4 (IntAct/BioGRID) [PMID 30021884]; H2AC8 (IntAct/BioGRID) [PMID 30021884]; H3-7 (BioGRID) [PMID 30021884]; H3C13 (IntAct) [PMID 30021884]; H3C14 (IntAct) [PMID 30021884]; H3C15 (IntAct) [PMID 30021884]; IK (IntAct/BioGRID) [PMID 30021884].